Organism: Homo sapiens
Source: DisGeNET, all sources
Class: Neoplastic Process

Score 0.1 to 0.3 (30):
ABL1 AKT1 CCND1 BCL2 BMI1 BRAF CD44 CDKN2A CTNNB1 EGF EGFR ERBB2 EZH2 HRAS IDH1 KRAS MDM2 MYC NFE2L2 PIK3CA PIK3CB PIK3CD PIK3CG PTEN STAT3
TERT TGFB1 TNF TP53 H3P10

Score below 0.1, mostly text-mined (997):
BRCA1, GABPA, IGF1R, MLH1, PTGS2, SPP1, MIR21, GADD45G, CRIPTOP6, EIF4E, FGF2, IGF1, KMT2A, PCNA, VEGFA, ALK, APC, BCL6, BCR, CCND2, ESR1, IDH2, IL6, MMP9, MUC1,
MUC2, PTPA, AR, BRCA2, CD40, CDK4, CSF3R, DNMT1, EWSR1, PTK2B, HSF1, IL1B, JUN, KIT, LGALS3, MGMT, NF1, NRAS, RET, ZEB1, TGFA, PDLIM7, PDPN, KLRK1, KLRC4-KLRK1,
COMMD3-BMI1, ALDH1A1, ESR2, FOS, FOSB, GH1, H3-3A, H3-3B, HIF1A, JUNB, JUND, MSH2, NOTCH1, NPM1, MAPK3, SLC2A1, SOX2, HNF1A, TCL1A, KLF4, RASSF1, SIRT1, SGSM3, LOC110806263, ACTB,
PARP1, AHR, AKT2, ALPG, BIN1, CAT, CCNT1, CDC42, CDKN2B, CMA1, CREBBP, CSF3, DNMT3B, MECOM, EXT1, FASN, FGFR3, FLI1, HSPA5, TNC, IFI27, IGF2, SMAD4, MET, MMP2,
MMP14, NUP98, PIN1, PLAU, PLK1, MAPK8, PSMD9, PTK2, S100A1, S100B, SKP2, STAT5A, AURKA, TACR1, CNTN2, TIMP1, TP73, TSHR, VIP, CXCR4, HMGA2, SLC7A5, ARID1A, BAP1, EIF3A,
SQSTM1, MBD2, TCL1B, YAP1, MCRS1, ZNRD2, DCTN6, SATB2, TMED7, AICDA, ARHGAP24, TICAM2, MALAT1, MIR145, MIR155, MIR191, MIR217, MIR31, CD24, TMED7-TICAM2, H3P23, ADCYAP1, JAG1, ANXA1, ANXA2,
APAF1, APEX1, XIAP, FAS, RHOA, ATM, PRDM1, BSG, CASP3, RUNX1, CCNE1, CD34, CDK6, CDK9, CDKN1B, CEACAM5, CYLD, CYP1B1, CYP19A1, DDX6, DEFA1, DEFB4A, DMBT1, DNMT3A, EPAS1,
ETV6, EXT2, F3, FEN1, FES, FGFR2, FOXM1, FLII, MTOR, GAST, GPC3, GLI1, GNA11, GNAQ, GRM1, CXCL1, GSTM1, HAS1, HGF, HLA-A, HLA-G, HMGB3, HMGA1, HMOX1, HNF4A,
HNRNPA1, HOXA9, HSP90AA1, IFNA1, IFNA13, IFNG, IGH, ILK, KRT13, L1CAM, STMN1, LCK, LGALS1, LIMK1, LOXL2, MAD2L1, MCM2, KITLG, MLLT1, MMP1, MRC1, MT-CO2, MUC5AC, MXI1, MYB,
MYCN, NUCLEOLIN, NFKBIA, GNE, NME1, NRF1, NTRK1, ODC1, SERPINE1, PAK1, PKM, POU5F1, EIF2AK2, PRL, PSMD10, PTCH1, PVT1, RBP1, RBP2, S100A7, CCL4, SDC1, SLC3A2, SLC4A1, SLC16A1,
SOD2, SPARC, ST14, STAT1, STAT5B, TAL1, TCF7, TG, TGFBR1, TIMP3, TLR4, TPT1, TSG101, UCP2, SCGB1A1, VHL, VIM, WNT5A, YY1, PAX8, PABPN1, CDR3, ENC1, BECN1, IL18R1,
NR1I2, BCL10, LPAR2, TRIP13, ISG15, IKBKE, EBI3, ARL6IP5, PDLIM5, KHDRBS1, UBE2C, PSIP1, U2AF2, RRAS2, MMD, SMUG1, PDCD4, MCAT, MCTS1, CD274, IL22, FOXP3, NDUFA13, CDHR5, ANO1,
CIP2A, DMRT3, VTCN1, CARF, VASH2, NANOG, MAP3K19, CDT1, AKR1E2, GLIS2, ISX, MTDH, MYOCD, PSORS1C2, ASXL1, SKA3, MAPK15, MIRLET7C, MIR100, MIR143, MIR182, MIR200A, MIR34A, MIR17HG, UCA1,
DEFA1B, MIR675, HOTAIR, DEFB4B, ALL1, MTCO2P12, ACACA, ADAR, ADARB2, ADCYAP1R1, ADM, AP2A1, AFP, ACAN, ALDH1A3, ALPP, AMFR, ANXA3, ANXA6, BIRC3, APOA4, APOE, ARSA, STS, ASAH1,
ASPH, ZFHX3, ATF3, BAAT, BAD, BAG1, BCS1L, ZFP36L1, ZFP36L2, KLF5, BTK, BUB1, CA9, CALCA, CALM1, CALM2, CALM3, CALR, CASP2, CASR, CBFA2T3, RUNX3, KRIT1, CD1A, CD1B,
CD1C, CD3G, CD5, CD19, ENTPD5, CD40LG, CD63, CD68, CDK1, CDC6, CDC25C, CDK2, CDKN1A, CDX1, CDX2, CEBPA, CHD4, CHI3L1, CISH, CLU, CLTC, CCR4, CCR7, ABCC2, COMT,
KLF6, COX8A, CLDN3, CPOX, CRYGD, MAPK14, VCAN, CSPG4, CCN2, CUX1, CYP2A13, DGKA, DAPK1, DAXX, GADD45A, DDIT3, DDX5, DEFB1, NQO1, DIO2, DIO3, DPP4, DUSP1, DUSP2, E2F1,
E2F2, EDA, LPAR1, EEF1D, EGR1, EIF2S1, EIF2S3, EPHA2, ELAVL1, ELF4, CTTN, EPHA1, EPHA3, EPHB2, EPS8, ERBB4, ERG, ETS1, ETS2, F2R, F2RL1, FANCC, FANCD2, FAH, FAP,
FGF4, FGF13, FOXO1, FLT3, FN1, FRK, FRZB, NR5A2, FUT4, FUT8, G6PC1, GALNT3, DRC4, GATA1, GATA2, GATA3, GCNT1, GDNF, GFI1, GHR, GIPR, GLS, GLRX, GLUL, GNAS,
GOT2, GPER1, FFAR2, GPX1, GRB2, GRB7, GRN, GSN, GSTA1, GSTP1, GTF2H1, GZMM, H2AX, HCLS1, HELLS, HIC1, HK1, HLA-C, HLF, HMGB1, HMMR, FOXA2, HNRNPA2B1, HNRNPK, TLX1,
HOXA1, HSPA4, HSPA9, HSPB1, HSPB2, HTC2, HTR2B, IGF2R, IGFBP1, IGFBP2, IGFBP5, IHH, IL1A, IL2, IL2RB, IL3, IL6R, IL6ST, CXCL8, IL13RA2, IL15, IL16, IMPDH2, INSR, EIF3E,
IRS1, ITGA2, ITGB1, ITGB7, JAK2, JAK3, KCNH1, KCNH2, KISS1, KRT7, KRT8, KRT19, LAMC2, LIG3, LNPEP, BCAM, LYZ, SMAD7, MC1R, MCL1, MCM5, MCM7, MDK, MDM4, MEFV,
MEST, MKI67, MMP3, MMP8, MMP12, MMP13, MNAT1, MSR1, MST1R, MSX1, MT3, MTTP, MUC3A, MUC7, MYCL, NF2, NFKB1, NGF, NGFR, NPY, NOTCH2, NOTCH4, NPAS2, ROR2, NTS,
PAX3, PBX1, PC, CDK16, PDGFRA, PDK1, PDPK1, PER1, PGC, PGR, ABCB1, PIM1, PKD1, PKP1, PLAG1, PLCL1, PLCG1, PLEC, PLG, PLEK, PML, POLD1, POMC, POU1F1, POU2F1,
PPP2R5C, PRKACG, PRKAR2B, PRKCA, PRKCB, PRKD1, MAPK1, MAP2K5, KLK6, HTRA1, PSMB6, PSMB9, PTHLH, PTPN3, PTPN6, PTPN11, NECTIN1, PXN, RAC1, RAC3, RAG1, RAP2B, RARA, RARB, REL,
REST, ROBO1, ROS1, RPS15A, RRAS, RRBP1, S100A8, SERPINB3, CCL5, CCL19, CCL20, SDHB, SEL1L, SELE, SET, SFRP4, SHMT2, ST6GAL1, SIX1, SLC1A5, SLC2A3, SLC22A1, SLPI, SNAI2, SMARCA1,
HLTF, SNAI1, SOD1, SOX4, SOX11, SP1, SP100, SPI1, SPINK1, SPRR1B, SPRR2A, SPRR3, SRC, SREBF1, TRIM21, STK3, STK11, SYCP1, ADAM17, TARBP2, TAFAZZIN, TCF4, HNF1B, TCF3, TCF12,
TRBV20OR9-2, TEF, TEK, TERC, TFAP2A, TFF1, TFF2, TGM3, THY1, TIMP2, TMPRSS2, CLDN5, TNFAIP3, TNFRSF1B, TNXB, TRAF3, GFUS, TTK, TWIST1, TXN, NR1H2, UPK2, VIPR1, VIPR2, NSD2,
WNT7A, WT1, NELFE, PSCA, MLLT10, YEATS4, CDK2AP1, MIA, AXIN2, GFI1B, RAD54L, KHSRP, PSMG1, EIF4EBP3, AKR1C3, VAMP8, GALNT4, ABCC3, TNFRSF25, RIPK1, TNFSF10, MYP3, RGS11, TNFRSF10D, TRIM24,
IQGAP1, HDAC3, PROM1, TSC22D1, WHR1, PER2, IER3, ARHGEF7, MCM3AP, EIF2S2, HSPB3, MAP3K14, SOCS3, MTA1, EXO1, EBAG9, PTTG1, MSC, RPS6KA5, CD163, SLIT2, PPIG, LONP1, KL, PLAA,
COX5A, LPXN, ABCG2, EIF2AK3, ATG5, CLOCK, CLCA2, RIMS2, SETD1A, RASSF2, TLK1, NUAK1, MED12, DMTF1, SRA1, MAMLD1, ABCB6, RAD50, LRPPRC, AKAP9, PDZK1IP1, OLIG2, MSLN, SPRY1, SPRY2,
CNPY2, HMGB1P5, CITED2, TUBB3, ANAPC10, PIAS3, NDC80, HAX1, CIB1, CTCF, POLD3, TRAF3IP2, HSPH1, PPP1R13L, HPSE, HCST, FGL2, LYVE1, JTB, BLCAP, SUB1, COPS5, PIM2, CDC37, PKP3,
CHEK2, FILIP1L, CILK1, DKK1, TPX2, KDM1A, TBC1D9, PHLPP1, USP22, NCS1, TPSD1, ICMT, SUZ12, NUP62, SGK3, QPCT, SH2B1, INTS6, AGO1, LATS2, NOX1, SIGLEC7, SND1, FOXP1, DKK3,
IL37, TNFRSF21, HPGDS, POLM, EML4, DLL1, RGCC, NOB1, SETD2, PYCARD, BLNK, ST6GALNAC6, ERVW-1, PCA3, TAS2R13, ASCC1, GMNN, SBDS, LINC00328, DCTN4, LEF1, PLCE1, CRIM1, NT5C3A, UBAP1,
BPIFA1, SLC25A37, SCLY, GDE1, LARP7, DCUN1D1, SMOX, OTUD4, TET2, TRIT1, ESRP1, SLC52A1, CEP55, ZNF654, FBXW7, LAPTM4B, STYK1, MEG3, TRIM36, SUPT20H, PBK, DEFB103B, GKN1, METTL3, ZC3HAV1,
LXN, PMEPA1, SLC12A9, TWSG1, PDSS2, RAB25, GATAD2B, MTA3, MIB1, KLHL1, ANKRD36B, GBA3, TRIB3, MUC3B, CTDSP1, MS4A7, KMT2C, SCPEP1, RXFP1, EDA2R, PRDM16, GOLPH3, FNDC3B, CDCP1, CDK15,
FSD1, CDC73, SLC52A2, RNASEH2B, LIN28A, CAMKMT, CCDC134, DSN1, SLC38A1, KAZALD1, SESN2, FSD1L, REG4, MAML2, DOT1L, LMNB2, WNT3A, MYLK3, WDR20, SCGB3A1, DNER, MUC16, CYTOR, AZIN2, NLRP3,
RBP7, TWIST2, PRAP1, TMPRSS11B, SLCO6A1, MUC17, GATA5, CTCFL, KRT72, PWAR1, APCDD1, PTPRVP, IL23R, PDIK1L, DAB2IP, SLC2A12, CEP112, SPESP1, NUTM1, SVIP, COPD, HCA1, EPHA10, GADL1, HEPHL1,
GSTK1, MIR122, MIR137, MIR138-1, MIR150, MIR15A, MIR190A, MIR192, MIR199A1, MIR199A2, MIR20A, MIR204, MIR25, MIR27A, MIR27B, MIR296, MIR34C, DEFB103A, FOXB2, MIR337, MIR345, HNP1, MIR494, MIR495, MIR503,
DEFA1A3, ZNF704, HYCC1, MIR455, POU5F1P3, POU5F1P4, PRB2, NCF1, MIR539, HNRNPA1P10, MIR603, MIR890, MIR889, C20orf181, MUC8, SYCE1L, H3C9P, CCAT1, MICA, MIR4731, OLA1P2, H3P40

Disease: Malignant transformation
UMLS: C1608408
